Organism: Homo sapiens
Source: miEAA, GO Annotations indirect mature

microRNAs (25):
- hsa-miR-106a-5p
- hsa-miR-122-5p
- hsa-miR-1236-3p
- hsa-miR-130a-3p
- hsa-miR-144-3p
- hsa-miR-146a-5p
- hsa-miR-15b-5p
- hsa-miR-17-5p
- hsa-miR-185-5p
- hsa-miR-19b-3p
- hsa-miR-21-5p
- hsa-miR-211-5p
- hsa-miR-24-3p
- hsa-miR-29b-1-5p
- hsa-miR-29b-3p
- hsa-miR-324-3p
- hsa-miR-331-3p
- hsa-miR-422a
- hsa-miR-574-3p
- hsa-miR-590-5p
- hsa-miR-633
- hsa-miR-663a
- hsa-miR-675-5p
- hsa-miR-744-5p
- hsa-miR-93-5p

microRNA set: regulation of blood vessel remodeling (GO:0060312)
